Organism: Mus musculus
Source: Gene Ontology annotations
Aspect: biological process
Evidence codes: IBA biological aspect of ancestor; IDA direct assay; IGI genetic interaction; IMP mutant phenotype

Genes annotated directly (9):
- Tmod1 (tropomodulin 1): involved in, IGI with Bfsp2 PMID:23144950
- Bfsp1 (beaded filament structural protein 1, in lens-CP94): acts upstream of or within, IDA (occurs in lens fiber) PMID:15037121 | involved in, IBA
- Bfsp2 (beaded filament structural protein 2, phakinin): acts upstream of or within, IMP (occurs in lens fiber) PMID:15037121; IMP (occurs in lens fiber) PMID:17065509
- Crygb (crystallin, gamma B): acts upstream of or within, IMP PMID:18172107
- Vim (vimentin): acts upstream of or within, IDA (occurs in lens fiber) PMID:15037121
- Smarca4 (SWI/SNF related, matrix associated, actin dependent regulator of chromatin, subfamily a, member 4): acts upstream of or within, IMP PMID:21118511
- Fgfr2 (fibroblast growth factor receptor 2): acts upstream of or within, IGI with Fgfr3 (occurs in eye; results in development of primary lens fiber) PMID:18455718; IMP (occurs in lens pit) PMID:23136392
- Frs2 (fibroblast growth factor receptor substrate 2): acts upstream of or within, IGI with Ntrk3 (occurs in lens fiber) PMID:23136392; IMP (occurs in lens fiber) PMID:23136392
- Fgfr3 (fibroblast growth factor receptor 3): acts upstream of or within, IGI with Fgfr2 (occurs in eye; results in development of primary lens fiber) PMID:18455718

Further genes annotated to more specific terms (7):
- Abi2 (abl interactor 2)
- Epha2 (Eph receptor A2)
- Tbc1d20 (TBC1 domain family, member 20)
- Prox2 (prospero homeobox 2)
- Atf4 (activating transcription factor 4)
- Prox1 (prospero homeobox 1)
- Cryaa (crystallin, alpha A)

GO term: lens fiber cell development
The process whose specific outcome is the progression of a lens fiber cell over time, from its formation to the mature structure. Cell development does not include the steps involved in committing a cell to a lens fiber cell fate. A lens fiber cell is any of the elongated, tightly packed cells that make up the bulk of the mature lens in a camera-type eye.
Identifier: GO:0070307
Synonyms: lens fibre cell development
Parent terms: is a epithelial cell development; part of lens fiber cell differentiation
Child terms with annotated genes: lens fiber cell morphogenesis (8)
